Organism: Candida albicans SC5314
Source: Gene Ontology annotations
Aspect: biological process
Evidence codes: IMP mutant phenotype

Genes annotated directly (1):
- SSY1 (Ssy1p): acts upstream of or within, IMP PMID:40695824

Further genes annotated to more specific terms (3):
KOG1, CAALFM_C200870WA, CAALFM_C406670WA

GO term: response to amino acid
Any process that results in a change in state or activity of a cell or an organism (in terms of movement, secretion, enzyme production, gene expression, etc.) as a result of an amino acid stimulus. An amino acid is a carboxylic acids containing one or more amino groups.
Identifier: GO:0043200
Synonyms: response to amino acid stimulus
Parent terms: is a response to acid chemical
Child terms with annotated genes: cellular response to amino acid stimulus (3); response to L-arginine (1)
